Organism: Homo sapiens
Source: Probes & Drugs

Targets (11):
- CASP1 (caspase 1): biochemical pActivity 5.3
- GLA (galactosidase alpha): biochemical pActivity 4.3
- IMPA1 (inositol monophosphatase 1): biochemical pActivity 6.5
- HSD17B10 (hydroxysteroid 17-beta dehydrogenase 10): biochemical pActivity 4.5
- LEF: biochemical pActivity 4.9
- AMPC: biochemical pActivity 4.35
- CASP7 (caspase 7): biochemical pActivity 5.3
- KDM4E (lysine demethylase 4E): biochemical pActivity 4.9
- HPGD (15-hydroxyprostaglandin dehydrogenase): biochemical pActivity 4.6
- ALOX15 (arachidonate 15-lipoxygenase): biochemical pActivity 5.6
- ALDH1A1 (aldehyde dehydrogenase 1 family member A1): biochemical pActivity 4.7

Compound: PD227484
